GO term: olfactory bulb interneuron development
Species: Mus musculus
Database: Gene Ontology annotations
Description: The process whose specific outcome is the progression of an interneuron residing in the olfactory bulb, from its initial commitment, to the fully functional differentiated cell.
Identifier: GO:0021891
Parent terms: is a central nervous system neuron development; part of olfactory bulb interneuron differentiation
Child terms with annotated genes: postnatal olfactory bulb interneuron migration (3); embryonic olfactory bulb interneuron precursor migration (2)
Aspect: biological process
Evidence codes: IEA electronic annotation; IGI genetic interaction; IMP mutant phenotype

Genes annotated directly (5):
- Atf5 (activating transcription factor 5): acts upstream of or within, IMP PMID:23090999
- Robo1 (roundabout guidance receptor 1): involved in, IGI with Robo2 PMID:17360927; IEA
- Sall3 (spalt like transcription factor 3): acts upstream of or within, IMP (results in development of main olfactory bulb) PMID:18260139
- Wnt5a (WNT family member 5A): involved in, IMP PMID:21539518
- Robo2 (roundabout guidance receptor 2): involved in, IMP PMID:17360927; IEA

Further genes annotated to more specific terms (4):
Arx, Fgfr1, Rac1, Slit2
